KCNIP3 (potassium voltage-gated channel interacting protein 3)
Homo sapiens, ChEA3 tissue library, retina

Content: genes co-expressed with the factor in samples of this tissue

Co-expressed genes (300):
ALG1L6P RP11-550F7.1 GLIS1 DOK1 CALHM2 RUNX2 PCDHGA11 SYNC CCDC190 MMP2 DYSF LPCAT2 ARTN PRR16 SFRP1 TMEM255B HTATSF1P2 IFNWP19 LMNA ADAMTSL1 FAM20C MTX1LP CSPG4P13 RP11-761N21.2 ABC13-48559800H2.1
STC2 FLOT1 RPS6KA2 S100A16 DAMA-236L13.20 WNT5B RP11-261C10.7 KCNK2 HSPB1P1 IFNA1 MSRB3 AC234582.2 ITGA5 GJD3 AXL FOXC2 MLPH CMKLR2 CCBE1 MYOF PSMD4P1 VCL TGFB1I1 DCBLD1 NRP1
SLC26A4 CSPG4 CDC42EP3 PYROXD2 VEGFC TRAM2 IQCJ-SCHIP1 UCN2 NKX3-2 RARG MEGF6 CBR3 CSF1 RGS4 SH3RF1 ERLIN1 FOXD1 SPOCK1 TMEM171 CTXN1 FTH1P15 INHBA PRSS23 RP11-101E5.7 GOLGA8G
ARHGAP18 DENND10P1 SIX1 NKX2-5 LMO7 PCED1B HTR1D FAM86DP MEMO1P1 PDLIM7 P2RX6P ANXA2 GDF6 CFAP45 RIN1 AC096582.9 CFL1 GALNT16 ATP8B1 C11orf68 FHL2 CITED2 HSF2BP EMP3 FHOD1
CGB8 TAGLN2P1 SH3BP4 CAV1 MSMP CKLF-CMTM1 FOSL1 RP11-1070B7.2 GLIPR1 GAS6 CPA3 RP11-989E6.13 TLR4 C12orf75 RP11-350J20.9 FAH RP11-77K12.1 CBLN3 TNFRSF11A LRP12 LRRC8E BAG3 FN1 CATSPERQ CD151
VCAN CCDC85B STK17B AMIGO2 KRT81 TOR4A NMT2 ENTPD7 TAGLN2 YBX1P2 TRIM8 MAMSTR TNS2 PCDHGC5 FOXS1 DRAP1 UBA7 EHD2 KCNN4 PLPP4 NBPF7P CTB-60B18.15 KLF2 KLHL5 LOC440461
FAM167A TLN1 GCNT1 ANTXR2 RP11-101E3.5 CCDC192 PCNPP3 GNAI2 CAVIN1 VAMP5 P2RX6 UGDH ANO10 PDCD1LG2 RASA3 TAX1BP3 ALX1 PMS2P10 VEPH1 SLC29A1 ACTN4 MYLK2 GS1-44D20.1 STK17A SLC22A4
NIBAN2 STEAP3 LGALS1 NEXN FOXA1 ETHE1 NMI PML DAB2 SUSD5 SRSF9P1 IFNA8 RASA4DP ITGB1 RHBDF1 TPM2 RP11-603B24.2 FOXE1 KCTD4 FAM114A1 IKBKE SNRPEP4 AVEN TPM4 CREB3L1
STAT6 NHERF2 ACOT2 ADRA1B HEXIM1 SLC9A7P1 AHRR RP11-540D14.8 RP11-435F17.3 CHRDL1 SHOX2 TMEM256-PLSCR3 RPSAP5 BANK1 WBP1LP2 PAPSS2 PHLDA2 CHST3 STAC CAPN2 CYP2F2P MARVELD1 DLG1 NACC1 CTD-2583A14.9
CCNJL WNT10B BEND3P1 RP11-100G15.7 G6PD MYO18A CMTM7 TLX2 ZNRF2P1 GPR176 DNMBP TRIOBP TMEM233 SYNJ2 NRGN TRIM6-TRIM34 NGF C1QTNF2 CCN1 RP11-373E16.1 ANKRD1 RP11-5A19.5 RP1-199J3.5 GBP1 PPP1R14B
RSU1 ITGB5 SLC20A1 MYL6 ADAMTS12 ADGRL4 GGN MT1E SIM2 CREB3L2 ARPC4 TPM1 CTD-2516K3.3 RP11-10K17.3 RGS3 SPOCD1 PLCB3 FHL3 RP11-259G18.3 GOLGA8H IFNE ITGA3 RP11-686D22.3 QSOX1 ALG1L13P
PLAC1 MGAT5B OLFML2A RRBP1 FAP ACTB TM4SF1 AC013264.1 CCR7 FSCN1 B3GNT9 S100A3 TP53 ELK3 TWIST2 RP11-321N4.5 CCDC9B PLK2 WASHC2FP FLNA KIAA1549L ADK IGFBP6 ZYX TNFRSF1A
